# lactate transmembrane transport

Organism: Danio rerio
Source: Gene Ontology annotations
Aspect: biological process
Evidence codes: IEA electronic annotation

The process in which lactate is transported across a membrane. Lactate is 2-hydroxypropanoate, CH3-CHOH-COOH; L(+)-lactate is formed by anaerobic glycolysis in animal tissues, and DL-lactate is found in sour milk, molasses and certain fruit juices.

Genes annotated directly (1):
- slc16a3a (solute carrier family 16 member 3a): involved in, IEA

Identifier: GO:0035873
Synonyms: lactate membrane transport
Parent terms: is a lactate transport; is a carboxylic acid transmembrane transport
